Set: midbrain-hindbrain boundary development (GO:0030917)
Species: Danio rerio
Database: FishEnrichr library GO Biological Process GeneRIF Predicted zscore
Set type: genes predicted for the term from their co-expression with genes already linked to it

Genes (78):
- ajuba (ajuba LIM protein)
- amotl2a (angiomotin like 2a)
- apoa4b.1 (apolipoprotein A4 b, tandem duplicate 1)
- barx1 (BARX homeobox 1)
- boc (BOC cell adhesion associated, oncogene regulated)
- carm1 (coactivator associated arginine methyltransferase 1)
- ccnd1 (cyclin D1)
- cd36 (CD36 molecule (CD36 blood group))
- cdon (cell adhesion associated, oncogene regulated)
- col2a1b (collagen, type II, alpha 1b)
- col4a5 (collagen type IV alpha 5 chain)
- col4a6 (collagen, type IV, alpha 6)
- cxcr4a (C-X-C motif chemokine receptor 4a)
- cyp3a65 (cytochrome P450, family 3, subfamily A, polypeptide 65)
- dcaf7 (ddb1 and cul4 associated factor 7)
- ddx39ab (DExD-box helicase 39Ab)
- dkc1 (dyskerin pseudouridine synthase 1)
- dlx1a (distal-less homeobox 1a)
- dlx2a (distal-less homeobox 2a)
- dvl2 (dishevelled segment polarity protein 2)
- elavl1a (ELAV like RNA binding protein 1a)
- elovl4b (ELOVL fatty acid elongase 4b)
- ephb4b (eph receptor B4b)
- ezh2 (enhancer of zeste 2 polycomb repressive complex 2 subunit)
- fabp2 (fatty acid binding protein 2, intestinal)
- fbl (fibrillarin rRNA 2'-O-methyltransferase)
- fermt2 (FERM domain containing kindlin 2)
- fezf2 (FEZ family zinc finger 2)
- fzd7a (frizzled class receptor 7a)
- gdf3 (growth differentiation factor 3)
- gli2a (GLI family zinc finger 2a)
- gpc4 (glypican 4)
- hapln1a (hyaluronan and proteoglycan link protein 1a)
- hcfc1a (host cell factor C1a)
- hdac1 (histone deacetylase 1)
- hes1 (hes family bHLH transcription factor 1)
- hey1 (hes related family bHLH transcription factor with YRPW motif 1)
- hgfa (hepatocyte growth factor a)
- id1 (inhibitor of DNA binding 1, HLH protein)
- igf2bp1 (insulin like growth factor 2 mRNA binding protein 1)
- isl2a (ISL LIM homeobox 2a)
- lhx4 (LIM homeobox 4)
- mapk14a (mitogen-activated protein kinase 14a)
- meis3 (myeloid ecotropic viral integration site 3)
- mthfd1b (methylenetetrahydrofolate dehydrogenase (NADP+ dependent) 1b)
- mych (myelocytomatosis oncogene homolog)
- nipblb (NIPBL cohesin loading factor b)
- paics (phosphoribosylaminoimidazole carboxylase, phosphoribosylaminoimidazole succinocarboxamide synthetase)
- pcdh18b (protocadherin 18b)
- pcna (proliferating cell nuclear antigen)
- pdgfra (platelet-derived growth factor receptor, alpha polypeptide)
- prim1 (DNA primase subunit 1)
- rac1a (Rac family small GTPase 1a)
- rarab (retinoic acid receptor, alpha b)
- rax (retina and anterior neural fold homeobox)
- ror2 (receptor tyrosine kinase-like orphan receptor 2)
- ryk (receptor like tyrosine kinase)
- sae1 (SUMO1 activating enzyme subunit 1)
- sdc4 (syndecan 4)
- sfrp2 (secreted frizzled-related protein 2)
- six3b (SIX homeobox 3b)
- slc43a1a (solute carrier family 43 member 1a)
- smarca4a (SWI/SNF related BAF chromatin remodeling complex subunit ATPase 4a)
- smo (smoothened, frizzled class receptor)
- snai1a (snail family zinc finger 1a)
- snu13b (SNU13 homolog, small nuclear ribonucleoprotein b (U4/U6.U5))
- sox11a (SRY-box transcription factor 11a)
- sox11b (SRY-box transcription factor 11b)
- sox19a (SRY-box transcription factor 19a)
- sox3 (SRY-box transcription factor 3)
- sox5 (SRY-box transcription factor 5)
- ssrp1a (structure specific recognition protein 1a)
- tbx2b (T-box transcription factor 2b)
- tfap2a (transcription factor AP-2 alpha)
- tp53 (tumor protein p53)
- ttk (ttk protein kinase)
- vsx1 (visual system homeobox 1 homolog, chx10-like)
- yap1 (Yes1 associated transcriptional regulator)
